protocatechuic acid
Homo sapiens, Harmonizome dataset CTD Gene-Chemical Interactions

Link: http://ctdbase.org/detail.go?type=chem&acc=C009091
Set type: chemical
Association: gene-chemical associations by manual literature curation
Measurement: association by literature curation

Genes (19):
IL6, COMT, NQO1, TNF, VEGFA, RELA, IL1B, NOS2, CYP1A2, PTGS2, CYP1A1, GLO1, BCL2, CASP3, CDKN1A, CYP2E1, HIF1A, NFKBIB, MPO
